# autolysosome

Organism: Homo sapiens
Source: Gene Ontology annotations
Aspect: cellular component
Evidence codes: EXP inferred from experiment; IDA direct assay; IEA electronic annotation; IPI physical interaction; ISS sequence or structural similarity

A type of secondary lysosome in which a primary lysosome has fused with the outer membrane of an autophagosome or amphisome. It is involved in the second step of autophagy in which it degrades contents with acidic lysosomal hydrolases.

Genes annotated directly (12):
- C9orf72 (C9orf72-SMCR8 complex subunit): located in, EXP PMID:37821429; IEA
- PLEKHM1 (pleckstrin homology and RUN domain containing M1): located in, IDA PMID:28325809
- FTH1 (ferritin heavy chain 1): located in, IDA PMID:25327288; IPI PMID:25327288
- NCOA4 (nuclear receptor coactivator 4): located in, IDA PMID:25327288; IPI PMID:25327288; IEA
- LRRK2 (leucine rich repeat kinase 2): located in, IDA PMID:19640926
- FTL (ferritin light chain): located in, IDA PMID:25327288; IPI PMID:25327288; ISS; IEA
- SQSTM1 (sequestosome 1): located in, IDA PMID:19640926; IEA
- PIK3C3 (phosphatidylinositol 3-kinase catalytic subunit type 3): located in, IDA PMID:25327288
- LAMP2 (lysosome associated membrane protein 2): located in, IDA PMID:25327288
- CLN3 (CLN3 lysosomal/endosomal transmembrane protein, battenin): located in, ISS; IEA
- MAP1LC3A (microtubule associated protein 1 light chain 3 alpha): located in, IDA PMID:25327288
- LAMP1 (lysosome associated membrane protein 1): located in, IEA

Complexes and other annotated entities (1):
- Autophagic ferritin degradation complex: located in, IPI PMID:25327288

Further genes annotated to more specific terms (8):
- GAA (alpha glucosidase)
- HLA-DRA (major histocompatibility complex, class II, DR alpha)
- HLA-DRB1 (major histocompatibility complex, class II, DR beta 1)
- HLA-DRB3 (major histocompatibility complex, class II, DR beta 3)
- RAB30 (RAB30, member RAS oncogene family)
- RAB39A (RAB39A, member RAS oncogene family)
- RAB39B (RAB39B, member RAS oncogene family)
- STX17 (syntaxin 17)

Identifier: GO:0044754
Synonyms: AVd; degrading autophagic vacuole
Parent terms: is a secondary lysosome
Child terms with annotated genes: autolysosome membrane (8); autolysosome lumen (1)
